GO term: mitochondrial gene expression
Species: Schizosaccharomyces pombe
Database: Gene Ontology annotations
Description: The process of transcribing and translating the mitochondrial genome (mtDNA) to produce at least a subset of oxidative phosphorylation (OXPHOS) proteins, 2 rRNAs, and mitochondrial tRNAs, which are critical for ATP production. Protein maturation is included when required to form an active form of a product from an inactive precursor form.
Identifier: GO:0140053
Parent terms: is a gene expression
Child terms with annotated genes: mitochondrial RNA processing (20); mitochondrial transcription (3); mitochondrial translation (123)
Aspect: biological process
Evidence codes: IBA biological aspect of ancestor; IC inferred by curator; IEA electronic annotation; IMP mutant phenotype; ISM sequence model; ISO sequence orthology; NAS non-traceable author statement

Genes annotated directly (12):
- atp25 (ATP synthase complex assembly protein atp25): involved in, IEA
- oms1 (methyltransferase): involved in, IC
- ppr1 (PPR repeat-containing protein Ppr1): involved in, IMP PMID:21727087
- ppr2 (PPR repeat-containing protein Ppr2): involved in, IMP PMID:21727087; IMP PMID:38499131; IBA
- ppr3 (PPR repeat-containing protein Ppr3): involved in, IMP PMID:21727087; IBA
- ppr4 (translation regulator Ppr4): involved in, IMP PMID:21727087; IBA
- ppr5 (PPR repeat-containing protein Ppr5): involved in, IBA
- ppr6 (PPR-repeat protein ppr6): involved in, IMP PMID:21727087
- ppr7 (PPR repeat-containing protein Ppr7): involved in, IMP PMID:21727087
- ppr8 (PPR repeat-containing protein Ppr8): involved in, ISM
- sif2 (Sad1-interacting factor 2): involved in, ISO
- sif3 (Sad1-interacting factor 3): involved in, ISO

Genes annotated directly: involved in, NAS (4):
- mrx11 (uncharacterized protein)
- lyr2 (mitochondrial LYR family protein Lyr2)
- cup1 (protein cup1)
- lyr3 (LYR family protein)

Further genes annotated to more specific terms (142):
aco2, ala1, bot1, cbp7, cbp8, cca1, cca2, cmb1, cob1-I1, cox1101, cox1102, cox24, dia4, fmt1, fyv4, grs1, gta1, gta2, gta3, guf1, hrs1, img1, img2, ips1, ism1,
mdm28, mef1, mef2, mhr1, mpa1, mrf1, mrh5, mrm1, mrm202, mrp10, mrp11, mrp17, mrp2, mrp20, mrp21, mrp4, mrp49, mrp5, mrp51, mrp7, mrpl1, mrpl10, mrpl12, mrpl15, mrpl16,
mrpl17, mrpl19, mrpl20, mrpl22, mrpl23, mrpl24, mrpl25, mrpl27, mrpl28, mrpl3, mrpl31, mrpl32, mrpl33, mrpl35, mrpl37, mrpl38, mrpl39, mrpl4, mrpl40, mrpl44, mrpl50, mrpl51, mrpl6, mrpl7, mrpl8,
mrpl9, mrps12, mrps16, mrps17, mrps18, mrps26, mrps28, mrps8, mrps9, mrs1, mrx14, mse1, msf1, msk1, msm1, mss1, mss116, msw1, mtf1, mtf2, mti2, mti3, mtq1, mug178, nam9,
new15, nfs1, pgp1, ppr10, pth1, pth3, pth4, rml2, rpm1, rpm2, rpo41, rrf1, rrg8, rsm10, rsm18, rsm19, rsm23, rsm24, rsm25, rsm27, rsm7, rtc6, slm3, sls1, snr1,
SPOM_SPAC24C9.09, SPOM_SPAC29E6.06C, SPOM_SPAC4G8.09, SPOM_SPBC16A3.14, SPOM_SPBC3H7.04, SPOM_SPCC576.06C, SPOM_SPCC777.17C, sua5, sws2, tam9, trm5, trz2, tsf1, tuf1, var1, vrs2, yml6
